Organism: Rattus norvegicus
Source: Rat Genome Database disease ontology annotations
Evidence codes: ISO sequence orthology; ISS sequence or structural similarity

Genes annotated directly (2):
- Gnptab: ISO from OMIM; ISO from ClinVar PMID:15633164; ISO from ClinVar PMID:16116615; 1 more
- Gnptg (N-acetylglucosamine-1-phosphate transferase subunit gamma): ISO from ClinVar

Disease: mucolipidosis II alpha/beta
A mucolipidosis that is characterized by short stature, skeletal abnormalities, cardiomegaly, and developmental delay, caused by a defect in proper lysosomal enzyme phosphorylation and localization, which results in accumulation of lysosomal substrates, and that has material basis in homozygous or compound heterozygous mutation in the GNPTAB gene.
Identifier: DOID:0080070
Synonyms: ICD; I-cell disease; I-cell diseases; inclusion-cell disease; mcolipidosis II alpha/beta; ML II
Parent terms: is a mucolipidosis; is a glycoproteinosis; is a Multiple Abnormalities
